GO term: third ventricle development
Species: Canis lupus familiaris
Database: Gene Ontology annotations
Description: The process whose specific outcome is the progression of the third ventricle over time, from its formation to the mature structure. The third ventricle is the narrow cleft inferior to the corpus callosum, within the diencephalon, between the paired thalami. Its floor is formed by the hypothalamus, its anterior wall by the lamina terminalis, and its roof by ependyma, and it communicates with the fourth ventricle by the cerebral aqueduct, and with the lateral ventricles by the interventricular foramina.
Identifier: GO:0021678
Parent terms: is a animal gross anatomical part developmental process; part of ventricular system development
Aspect: biological process
Evidence codes: IEA electronic annotation

Genes annotated directly (1):
- C12orf57: involved in, IEA
